Organism: Homo sapiens
Source: Harmonizome dataset GeneSigDB Published Gene Signatures
Set type: PubMedID
Association: gene-PubMedID associations by PubMedID of publication reporting gene signature
Measurement: association by data aggregation

Genes (44):
ABCA1, ABCG1, ABI1, ACE2, ANKLE2, ANKRD10, ATP2B1, BLVRB, C4BPA, CA4, CDH17, CREB1, CSPP1, CXCL5, CXCL8, CYP26B1, CYP2B6, DCUN1D4, DLX2, FABP1, GALNT2, GORAB, HAX1, LGR5, LPGAT1,
NNMT, NPPB, NR2F2, ORM2, PI3, PNN, PRKD3, PTBP2, RHOU, S100P, SIRT1, SLPI, TAGLN, TANC1, TEX15, TIMM10, TTR, YES1, ZRANB2

Set: 18803589-Table1
Study: PMID:18803589
Link: http://genesigdb.org/genesigdb/signaturedetail.jsp?signatureId=18803589-Table1
